# PMC2738133 F3

Organism: Homo sapiens
Source: Enrichr library PFOCR Pathways 2023
Set type: genes read from a pathway figure of a published paper
Resource: https://pfocr.wikipathways.org/

Genes (10):
C3, C4A, C4B, C5, CEACAM1, CEACAM2, RAC1, TCN1, TLR2, VTN

Study: PMC2738133
